Organism: Homo sapiens
Source: Harmonizome dataset GO Biological Process Annotations 2015
Set type: biological process

Genes (33):
AP1AR, APOA1, ARHGEF7, ARPC2, BRAF, C1QBP, CALR, CARMIL1, CDC42, CIB1, DAB2, DMTN, FGA, FGB, FGG, FLNA, ITGB1BP1, KANK1, LIMS1, MELTF, MYADM, MYOC, NET1, OLFM4, PREX1,
RAC1, RAC3, RCC2, RREB1, S100A10, TACSTD2, TRIOBP, WASHC2C

Gene list: regulation of substrate adhesion-dependent cell spreading
Any process that modulates the frequency, rate or extent of substrate adhesion-dependent cell spreading. (Gene Ontology, GO_1900024)
Link: http://amigo.geneontology.org/amigo/term/GO:1900024
